# 19597962-Table3

Organism: Homo sapiens
Source: Harmonizome dataset GeneSigDB Published Gene Signatures
Set type: PubMedID
Association: gene-PubMedID associations by PubMedID of publication reporting gene signature
Measurement: association by data aggregation

Genes (16):
TGFB1 EGF EGFR AKT1 BAX TGFBR1 BCL2 IL2 MAPK1 FGF1 MMP9 FLT1 NFKB1 IL6 HGF FGFR1

Study: PMID:19597962
Link: http://genesigdb.org/genesigdb/signaturedetail.jsp?signatureId=19597962-Table3
